# palmitoyl hydrolase activity

Organism: Xenopus laevis
Source: Gene Ontology annotations
Aspect: molecular function
Evidence codes: IEA electronic annotation; ISS sequence or structural similarity

Catalysis of a hydrolase reaction that removes a palmitoyl moiety from some substrate.

Genes annotated directly (4):
- ppt1.L (palmitoyl-protein thioesterase 1 L homeolog): enables, IEA
- ppt1.S (palmitoyl-protein thioesterase 1 S homeolog): enables, IEA
- ppt2.L (palmitoyl-protein thioesterase 2 L homeolog): enables, ISS
- ppt2l.L (palmitoyl-protein thioesterase 2 like L homeolog): enables, ISS

Further genes annotated to more specific terms (18):
abhd10.L, abhd17a.L, abhd17a.S, abhd17b.L, abhd17b.S, abhd17c.L, abhd17c.S, cln5.L, desi1.L, desi1.S, desi2.L, desi2.S, desi2l.L, lypla1.L, lypla1.S, lypla2.L, lypla2.S, lyplal1.L

Identifier: GO:0098599
Parent terms: is a hydrolase activity
Child terms with annotated genes: palmitoyl-(protein) hydrolase activity (20)
